Organism: Homo sapiens
Source: Enrichr library Jensen COMPARTMENTS
Set type: proteins located in a subcellular compartment
Resource: http://compartments.jensenlab.org/

Genes (17):
- GRIN2B (glutamate ionotropic receptor NMDA type subunit 2B)
- CALB2 (calbindin 2)
- ISL1 (ISL LIM homeobox 1)
- FEZF2 (FEZ family zinc finger 2)
- HTR2A (5-hydroxytryptamine receptor 2A)
- CALB1 (calbindin 1)
- XK (X-linked Kx blood group antigen, Kell and VPS13A binding protein)
- HCRT (hypocretin neuropeptide precursor)
- BSN (bassoon presynaptic cytomatrix protein)
- MARCHF7 (membrane associated ring-CH-type finger 7)
- TRPC1 (transient receptor potential cation channel subfamily C member 1)
- CNOT2 (CCR4-NOT transcription complex subunit 2)
- GRM1 (glutamate metabotropic receptor 1)
- SDF4 (stromal cell derived factor 4)
- AP5B1 (adaptor related protein complex 5 subunit beta 1)
- PVALB (parvalbumin)
- MAP2 (microtubule associated protein 2)

Set: Dendritic tuft
